U4 snRNP
Xenopus tropicalis, Gene Ontology annotations

A ribonucleoprotein complex that contains small nuclear RNA U4, a heptameric ring of Sm proteins, as well as several proteins that are unique to the U4 snRNP, most of which remain associated with the U4 snRNA both while the U4 snRNP is free or assembled into the U4/U6 snRNP or into a series of spliceosomal complexes.

Identifier: GO:0005687
Synonyms: snRNP U4
Parent terms: is a spliceosomal snRNP complex
Aspect: cellular component
Evidence codes: IBA biological aspect of ancestor; IEA electronic annotation

Genes annotated directly (1):
- snrpe (small nuclear ribonucleoprotein polypeptide E): part of, IEA; IBA

Genes annotated directly: part of, IBA (4):
prpf31, snrpb, snrpd1, snrpg
